inhibitory synapse
Danio rerio, Gene Ontology annotations

A synapse in which an action potential in the presynaptic cell reduces the probability of an action potential occurring in the postsynaptic cell.

Identifier: GO:0060077
Parent terms: is a synapse
Aspect: cellular component
Evidence codes: IEA electronic annotation

Genes annotated directly (1):
- si:dkey-126h10.1 (si:dkey-126h10.1): located in, IEA
